HTR7 -> IL6 Production
Homo sapiens, Enrichr library Elsevier Pathway Collection

Set type: genes taking part in a curated pathway
Resource: http://www.transgene.ru/disease-pathways/

Genes (18):
- ATF1 (activating transcription factor 1)
- BRAF (B-Raf proto-oncogene, serine/threonine kinase)
- CREB1 (cAMP responsive element binding protein 1)
- EGR1 (early growth response 1)
- ELK1 (ETS transcription factor ELK1)
- ELK4 (ETS transcription factor ELK4)
- GNAS (GNAS complex locus)
- HTR7 (5-hydroxytryptamine receptor 7)
- IL6 (interleukin 6)
- MAP2K1 (mitogen-activated protein kinase kinase 1)
- MAP2K2 (mitogen-activated protein kinase kinase 2)
- MAPK1 (mitogen-activated protein kinase 1)
- MAPK3 (mitogen-activated protein kinase 3)
- MAPKAPK2 (MAPK activated protein kinase 2)
- NR3C1 (nuclear receptor subfamily 3 group C member 1)
- RAP1A (RAP1A, member of RAS oncogene family)
- RPS6KA5 (ribosomal protein S6 kinase A5)
- SRF (serum response factor)
